Relations of Homo sapiens LRRC10 in curated interaction databases, through Pathway Commons

LRRC10 interacts with A2ML1 (BioGRID) [PMID 33961781]; ACP3 (BioGRID) [PMID 33961781]; ARHGAP8 (IntAct/BioGRID) [PMID 28514442]; BCAR1 (BioGRID) [PMID 33001583]; CCT2 (IntAct/BioGRID) [PMID 28514442, 33961781]; CCT4 (BioGRID) [PMID 33961781]; CCT6A (BioGRID) [PMID 33961781]; CCT6B (IntAct/BioGRID) [PMID 28514442, 33961781]; CCT7 (BioGRID) [PMID 33961781]; CTSV (BioGRID) [PMID 33961781]; ENOSF1 (IntAct/BioGRID) [PMID 28514442]; EPPK1 (BioGRID) [PMID 33961781]; EVPL (BioGRID) [PMID 33961781]; FLG (BioGRID) [PMID 33961781]; IVL (BioGRID) [PMID 33961781]; KLK10 (BioGRID) [PMID 33961781]; KLK7 (BioGRID) [PMID 33961781]; LCN2 (BioGRID) [PMID 33961781]; NR3C1 (BioGRID) [PMID 31182584]; PDCL (BioGRID) [PMID 33961781]; POF1B (BioGRID) [PMID 33961781]; PPP2R5A (BioGRID) [PMID 33961781]; PSMD10 (BioGRID) [PMID 33961781]; S100P (BioGRID) [PMID 33961781]; SBSN (BioGRID) [PMID 33961781].
LRRC10 interacts with SERPINA12 (BioGRID) [PMID 33961781]; SERPINB3 (BioGRID) [PMID 33961781]; SERPINB4 (BioGRID) [PMID 33961781]; SERPINB5 (BioGRID) [PMID 33961781]; SERPINB7 (BioGRID) [PMID 33961781]; SPRR1B (BioGRID) [PMID 33961781]; SUGT1 (IntAct/BioGRID) [PMID 25036637, 28514442, 33961781]; TBXA2R (BioGRID) [PMID 33961781]; TCP1 (BioGRID) [PMID 33961781]; TUSC2 (BioGRID) [PMID 33961781]; WWOX (BioGRID) [PMID 33961781].